GO term: hepoxilin biosynthetic process
Species: Sus scrofa
Database: Gene Ontology annotations
Description: The chemical reactions and pathways resulting in the formation of hepoxilins, a class of bioactive icosanoids with roles in the regulation of cell physiology.
Identifier: GO:0051122
Synonyms: hepoxilin anabolism; hepoxilin biosynthesis; hepoxilin formation; hepoxilin synthesis
Parent terms: is a long-chain fatty acid biosynthetic process
Aspect: biological process
Evidence codes: IBA biological aspect of ancestor; IEA electronic annotation; ISS sequence or structural similarity

Genes annotated directly (4):
- ALOX15B (arachidonate 15-lipoxygenase type B): involved in, IBA
- ALOX12B (arachidonate 12-lipoxygenase, 12R type): involved in, IBA
- LOC100739163 (glutathione S-transferase P-like): involved in, ISS
- ALOXE3 (arachidonate lipoxygenase 3): involved in, IBA; IEA
